microRNA set: regulation of telomere capping
Species: Homo sapiens
Database: miEAA, miRPathDB GO Biological process mature

microRNAs (6):
- hsa-miR-106a-5p
- hsa-miR-572
- hsa-miR-9-3p
- hsa-miR-550a-3p
- hsa-miR-450a-2-3p
- hsa-miR-199a-3p
